Organism: Danio rerio
Source: Alliance of Genome Resources disease annotations
Evidence codes: IEA electronic annotation

Associated genes (2):
- hgsnat (heparan-alpha-glucosaminide N-acetyltransferase): implicated via orthology, IEA based on HGSNAT (Hsa)
- si:dkey-192p21.6 (si:dkey-192p21.6): implicated via orthology, IEA based on HGSNAT (Hsa)

Disease: retinitis pigmentosa 73
A retinitis pigmentosa that has material basis in mutation in the HGSNAT gene on chromosome 8p11.
Identifier: DOID:0110389
Synonyms: RP73
Parent terms: is a autosomal recessive disease; is a retinitis pigmentosa
